# MOF complex

Organism: Homo sapiens
Source: Harmonizome dataset CORUM Protein Complexes
Set type: protein complex
Association: protein-protein complex associations from curated complexes
Measurement: association by literature curation

Genes (10):
- TAF9 (TATA-box binding protein associated factor 9)
- WDR5 (WD repeat domain 5)
- RBBP5 (RB binding protein 5, histone lysine methyltransferase complex subunit)
- SETD1A (SET domain containing 1A, histone lysine methyltransferase)
- TAF1 (TATA-box binding protein associated factor 1)
- RNF2 (ring finger protein 2)
- KMT2A (lysine methyltransferase 2A)
- KMT2D (lysine methyltransferase 2D)
- TAF6 (TATA-box binding protein associated factor 6)
- KAT8 (lysine acetyltransferase 8)

Link: http://mips.helmholtz-muenchen.de/genre/proj/corum/complexdetails.html?id=1401
